3-hydroxyisobutryl-CoA hydrolase deficiency
Mus musculus, Alliance of Genome Resources disease annotations

An amino acid metabolic disorder characterized by severely delayed psychomotor development, neurodegeneration, increased lactic acid, and brain lesions in the basal ganglia that has material basis in homozygous or compound heterozygous mutation in the HIBCH gene on chromosome 2q32.

Identifier: DOID:0060949
Synonyms: 3-hydroxyisobutyryl-CoA hydrolase deficiency; Beta-Hydroxyisobutyryl CoA Deacylase Deficiency; HIBCHD; HIBCH Deficiency; Methacrylic Acid Toxicity; Methacrylic Aciduria
Parent terms: is a autosomal recessive disease; is a Multiple Abnormalities; is a amino acid metabolic disorder
Evidence codes: IEA electronic annotation

Associated genes (1):
- Hibch (3-hydroxyisobutyryl-Coenzyme A hydrolase): implicated via orthology, IEA based on HIBCH (Hsa)
